C2orf42
Homo sapiens, miEAA, miRTarBase mature

microRNAs (7):
- hsa-miR-103a-3p
- hsa-miR-15a-5p
- hsa-miR-15b-5p
- hsa-miR-16-5p
- hsa-miR-195-5p
- hsa-miR-19a-3p
- hsa-miR-19b-3p
